# Rassf9

Organism: Mus musculus
Source: miEAA, miRTarBase mature

microRNAs (2):
- mmu-miR-126a-5p
- mmu-miR-3065-5p
